LINC00421
Homo sapiens, Enrichr library lncHUB lncRNA Co-Expression

Set type: genes whose expression correlates most with the named gene across public RNA-seq samples
Resource: https://amp.pharm.mssm.edu/lnchub/

Genes (100):
- ABR (ABR activator of RhoGEF and GTPase)
- ACCSL (1-aminocyclopropane-1-carboxylate synthase homolog (inactive) like)
- ALX1 (ALX homeobox 1)
- AP5B1 (adaptor related protein complex 5 subunit beta 1)
- ARMC9 (armadillo repeat containing 9)
- ASB11 (ankyrin repeat and SOCS box containing 11)
- BAAT (bile acid-CoA:amino acid N-acyltransferase)
- BIRC7 (baculoviral IAP repeat containing 7)
- C10orf90 (chromosome 10 open reading frame 90)
- C16orf96 (chromosome 16 open reading frame 96)
- C1QTNF4 (C1q and TNF related 4)
- CA14 (carbonic anhydrase 14)
- CABLES1 (Cdk5 and Abl enzyme substrate 1)
- CAPN3 (calpain 3)
- CCDC140 (CCDC140 long non-coding RNA)
- CFAP61 (cilia and flagella associated protein 61)
- CHAC1 (ChaC glutathione specific gamma-glutamylcyclotransferase 1)
- CLCN7 (Cl-/H+ antiporter 7)
- CLN6 (CLN6 transmembrane ER protein)
- CNTN3 (contactin 3)
- CYGB (cytoglobin)
- DIRAS1 (DIRAS family GTPase 1)
- ELFN1 (extracellular leucine rich repeat and fibronectin type III domain containing 1)
- EPHA5 (EPH receptor A5)
- ERVV-2 (endogenous retrovirus group V member 2, envelope)
- FAM53B (family with sequence similarity 53 member B)
- FFAR3 (free fatty acid receptor 3)
- FNDC10 (fibronectin type III domain containing 10)
- GAPDHS (glyceraldehyde-3-phosphate dehydrogenase, spermatogenic)
- GJA3 (gap junction protein alpha 3)
- GPR143 (G protein-coupled receptor 143)
- GPR150 (G protein-coupled receptor 150)
- GPR42 (G protein-coupled receptor 42)
- H2BW2 (H2B.W histone 2)
- HACD1 (3-hydroxyacyl-CoA dehydratase 1)
- HACL2 (2-hydroxyacyl-CoA lyase 2)
- HSD17B14 (hydroxysteroid 17-beta dehydrogenase 14)
- HSPB2 (heat shock protein family B (small) member 2)
- IRX6 (iroquois homeobox 6)
- KCNAB2 (potassium voltage-gated channel subfamily A regulatory beta subunit 2)
- KCNE5 (potassium voltage-gated channel subfamily E regulatory subunit 5)
- KIF17 (kinesin family member 17)
- KLHL30 (kelch like family member 30)
- KLHL38 (kelch like family member 38)
- KRTAP5-2 (keratin associated protein 5-2)
- LGI3 (leucine rich repeat LGI family member 3)
- LRRN4CL (LRRN4 C-terminal like)
- MCOLN1 (mucolipin TRP cation channel 1)
- MGAT5B (alpha-1,6-mannosylglycoprotein 6-beta-N-acetylglucosaminyltransferase B)
- MYO7B (myosin VIIB)
- NRG2 (neuregulin 2)
- NXF2 (nuclear RNA export factor 2)
- NXF2B (nuclear RNA export factor 2B)
- NXF5 (nuclear RNA export factor 5)
- OCA2 (OCA2 melanosomal transmembrane protein)
- PAH (phenylalanine hydroxylase)
- PARVB (parvin beta)
- PASD1 (PAS domain containing repressor 1)
- PAX3 (paired box 3)
- PIK3R6 (phosphoinositide-3-kinase regulatory subunit 6)
- PIP4K2A (phosphatidylinositol-5-phosphate 4-kinase type 2 alpha)
- PIP4P2 (phosphatidylinositol-4,5-bisphosphate 4-phosphatase 2)
- PNMA3 (PNMA family member 3)
- PNMA6A (PNMA family member 6A)
- POLR2E (RNA polymerase II, I and III subunit E)
- PRG2 (proteoglycan 2, pro eosinophil major basic protein)
- PRSS38 (serine protease 38)
- PTDSS2 (phosphatidylserine synthase 2)
- RAB38 (RAB38, member RAS oncogene family)
- RAB3IL1 (RAB3A interacting protein like 1)
- RASGRP3 (RAS guanyl releasing protein 3)
- RENBP (renin binding protein)
- RGS20 (regulator of G protein signaling 20)
- RRAGD (Ras related GTP binding D)
- RTTN (rotatin)
- SETDB2 (SET domain bifurcated histone lysine methyltransferase 2)
- SLC6A15 (solute carrier family 6 member 15)
- SLC6A17 (solute carrier family 6 member 17)
- SNX8 (sorting nexin 8)
- SOX1 (SRY-box transcription factor 1)
- SPACA1 (sperm acrosome associated 1)
- SPATS1 (spermatogenesis associated serine rich 1)
- SSX5 (SSX family member 5)
- SSX7 (SSX family member 7)
- ST3GAL4 (ST3 beta-galactoside alpha-2,3-sialyltransferase 4)
- TANGO2 (transport and golgi organization 2 homolog)
- TBC1D16 (TBC1 domain family member 16)
- TCP11X2 (t-complex 11 family, X-linked 2)
- TMEM200C (transmembrane protein 200C)
- TMEM31 (transmembrane protein 31)
- TPTE2 (transmembrane phosphoinositide 3-phosphatase and tensin homolog 2)
- TRIM63 (tripartite motif containing 63)
- TSPAN10 (tetraspanin 10)
- TTC7B (tetratricopeptide repeat domain 7B)
- UBE2U (ubiquitin conjugating enzyme E2 U)
- VAT1 (vesicle amine transport 1)
- VPS18 (VPS18 core subunit of CORVET and HOPS complexes)
- VPS53 (VPS53 subunit of GARP complex)
- WDR81 (WD repeat domain 81)
- ZNF114 (zinc finger protein 114)
